Organism: Mus musculus
Source: Gene Ontology annotations
Aspect: molecular function
Evidence codes: IBA biological aspect of ancestor; IDA direct assay; IEA electronic annotation; ISO sequence orthology

Genes annotated directly (5):
- Slc13a2 (solute carrier family 13 (sodium-dependent dicarboxylate transporter), member 2): enables, IDA PMID:10966927; IDA (has target start location external side of plasma membrane; has target end location cytoplasmic side of plasma membrane) PMID:26176240; IBA; ISO; 1 more
- Slc25a10 (solute carrier family 25 (mitochondrial carrier, dicarboxylate transporter), member 10): enables, IBA
- Slc13a5 (solute carrier family 13 (sodium-dependent citrate transporter), member 5): enables, IDA PMID:14656221; IBA; ISO
- Slc16a1 (solute carrier family 16 (monocarboxylic acid transporters), member 1): enables, IEA; ISO
- Slc13a3 (solute carrier family 13 (sodium-dependent dicarboxylate transporter), member 3): enables, IDA (has target start location external side of plasma membrane; has target end location cytoplasmic side of plasma membrane) PMID:26176240; IBA; ISO; IEA

Further genes annotated to more specific terms (1):
Slc25a1

GO term: succinate transmembrane transporter activity
Enables the transfer of succinate, the dianion of ethane dicarboxylic acid, from one side of a membrane to the other.
Identifier: GO:0015141
Parent terms: is a C4-dicarboxylate transmembrane transporter activity
Child terms with annotated genes: citrate:succinate antiporter activity (1); succinate:proton symporter activity (1)
